GO term: tripeptide transmembrane transporter activity
Species: Candida albicans SC5314
Database: Gene Ontology annotations
Description: Enables the transfer of a tripeptide, a compound containing three amino acids linked together by peptide bonds, from one side of a membrane to the other.
Identifier: GO:0042937
Parent terms: is a oligopeptide transmembrane transporter activity
Aspect: molecular function
Evidence codes: IBA biological aspect of ancestor; IMP mutant phenotype

Genes annotated directly (3):
- PTR22 (Ptr22p): enables, IMP PMID:23376942; IBA
- OPT7 (Opt7p): enables, IMP PMID:21994941
- PTR2 (Ptr2p): enables, IMP PMID:23376942
